endopeptidase inhibitor activity
Pseudomonas aeruginosa PAO1, Gene Ontology annotations

Binds to and stops, prevents or reduces the activity of an endopeptidase.

Identifier: GO:0004866
Parent terms: is a peptidase inhibitor activity; is a endopeptidase regulator activity
Child terms with annotated genes: serine-type endopeptidase inhibitor activity (1); cysteine-type endopeptidase inhibitor activity (1); metalloendopeptidase inhibitor activity (1)
Aspect: molecular function
Evidence codes: IEA electronic annotation

Genes annotated directly (2):
- PA4489 (hypothetical protein): enables, IEA
- aprI (alkaline proteinase inhibitor AprI): enables, IEA

Further genes annotated to more specific terms (2):
- eco (ecotin)
- icp (inhibitor of cysteine peptidase)
